Organism: Macaca mulatta
Source: Gene Ontology annotations
Aspect: biological process
Evidence codes: IBA biological aspect of ancestor; IEA electronic annotation

Genes annotated directly (3):
- NIT2 (nitrilase family member 2): involved in, IEA
- MTR (5-methyltetrahydrofolate-homocysteine methyltransferase): involved in, IEA
- BHMT2 (betaine--homocysteine S-methyltransferase 2): involved in, IEA; IBA

GO term: L-methionine salvage
Any process that generates L-methionine from derivatives of it, without de novo synthesis.
Identifier: GO:0071267
Parent terms: is a amino acid salvage; is a L-methionine biosynthetic process
